CTD-2319I12.4
Homo sapiens, miEAA, NPInter precursor

microRNAs (2):
hsa-mir-6838 hsa-mir-107
